# Peptidase C14, caspase domain

Organism: Homo sapiens
Source: Harmonizome dataset InterPro Predicted Protein Domain Annotations
Set type: protein domain
Association: protein-protein domain associations by sequence similarity to domain signatures
Measurement: association by computational motif search

Genes (14):
- CASP1 (caspase 1)
- CASP10 (caspase 10)
- CASP12 (caspase 12 (gene/pseudogene))
- CASP14 (caspase 14)
- CASP2 (caspase 2)
- CASP3 (caspase 3)
- CASP4 (caspase 4)
- CASP5 (caspase 5)
- CASP6 (caspase 6)
- CASP7 (caspase 7)
- CASP8 (caspase 8)
- CASP9 (caspase 9)
- CFLAR (CASP8 and FADD like apoptosis regulator)
- MALT1 (MALT1 paracaspase)

Link: https://www.ebi.ac.uk/interpro/entry/IPR011600
